GO term: RZZ complex
Species: Bos taurus
Database: Gene Ontology annotations
Description: A kinetochore component required for both meiotic and mitotic spindle assembly checkpoints.
Identifier: GO:1990423
Synonyms: Rod-Zwilch-Zw10 complex
Parent terms: is a protein-containing complex; part of kinetochore
Aspect: cellular component
Evidence codes: IBA biological aspect of ancestor; IEA electronic annotation

Genes annotated directly (3):
- KNTC1 (kinetochore associated 1): part of, IBA; IEA
- ZWILCH (zwilch kinetochore protein): part of, IEA; IBA
- ZW10 (zw10 kinetochore protein): part of, IEA
